mandibuloacral dysplasia type A lipodystrophy
Caenorhabditis elegans, Alliance of Genome Resources disease annotations

A mandibuloacral dysplasia that has material basis in homozygous or compound heterozygous mutation in the gene encoding lamin A/C (LMNA) on chromosome 1q22 and that is characterized by growth retardation, craniofacial anomalies with mandibular hypoplasia, skeletal abnormalities with progressive osteolysis of the distal phalanges and clavicles, and pigmentary skin changes. The lipodystrophy is characterized by a marked acral loss of fatty tissue with normal or increased fatty tissue in the neck and trunk.

Identifier: DOID:0081128
Synonyms: Craniomandibular Dermatodysostosis; lipodystrophy type A associated with mandibuloacral dysplasia; MADA; mandibuloacral dysplasia with type A lipodystrophy; mandibuloacral dysplasia with type A lipodystrophy, atypical
Parent terms: is a mandibuloacral dysplasia; is a lipodystrophy; is a Acro-Osteolysis
Evidence codes: IEA electronic annotation

Associated genes (6):
- ifa-1 (Intermediate filament protein A;Intermediate filament protein ifa-1): implicated via orthology, IEA based on LMNA (Hsa)
- ifa-3 (Intermediate filament protein ifa-3): implicated via orthology, IEA based on LMNA (Hsa)
- ifb-2 (Intermediate filament protein ifb-2): implicated via orthology, IEA based on LMNA (Hsa)
- ifc-1 (Intermediate filament protein ifc-1): implicated via orthology, IEA based on LMNA (Hsa)
- lmn-1 (Lamin-1): implicated via orthology, IEA based on LMNA (Hsa)
- mua-6 (Intermediate filament protein ifa-2): implicated via orthology, IEA based on LMNA (Hsa)
